negative regulation of developmental process
Homo sapiens, Gene Ontology annotations

Any process that stops, prevents or reduces the rate or extent of development, the biological process whose specific outcome is the progression of an organism over time from an initial condition (e.g. a zygote, or a young adult) to a later condition (e.g. a multicellular animal or an aged adult).

Identifier: GO:0051093
Synonyms: down regulation of developmental process; down-regulation of developmental process; downregulation of developmental process
Parent terms: is a negative regulation of biological process; is a regulation of developmental process
Regulates: negatively regulates developmental process
Child terms with annotated genes: negative regulation of germinal center formation (2); negative regulation of Wnt signaling pathway involved in heart development (1); negative regulation of mitochondrial fusion (10); negative regulation of cell differentiation (611); negative regulation of epidermis development (10); negative regulation of isotype switching (1); negative regulation of embryonic development (2); negative regulation of muscle organ development (9); negative regulation of developmental growth (68); negative regulation of hair follicle development (2); negative regulation of nervous system development (105); negative regulation of blood vessel remodeling (2); negative regulation of epithelial cell proliferation involved in prostate gland development (1); negative regulation of dendritic spine development (9); negative regulation of cartilage development (21); negative regulation of biomineral tissue development (27); negative regulation of neuron projection regeneration (13); negative regulation of mesenchymal cell proliferation involved in ureter development (1); negative regulation of kidney development (4); negative regulation of mitochondrial fission (5); negative regulation of placenta blood vessel development (1); negative regulation of pre-B cell receptor expression (1); negative regulation of neuron projection arborization (1); negative regulation of bone trabecula formation (1); negative regulation of cardiac chamber formation (1); negative regulation of vasculature development (158); negative regulation of lymphangiogenesis (2); negative regulation of muscle tissue development (9); negative regulation of stem cell population maintenance (22); negative regulation of bone development (2); negative regulation of adipose tissue development (12); negative regulation of thyroid gland epithelial cell proliferation (1); negative regulation of vascular associated smooth muscle cell dedifferentiation (2); negative regulation of morphogenesis of an epithelium (7); negative regulation of gonad development (4); negative regulation of metanephric S-shaped body morphogenesis (1); negative regulation of metanephric comma-shaped body morphogenesis (1); negative regulation of dendrite development (7); negative regulation of branching morphogenesis of a nerve (1); negative regulation of synapse maturation (2); negative regulation of ovarian follicle development (3); negative regulation of mesoderm development (2); negative regulation of lamellipodium morphogenesis (2); negative regulation of mesenchymal cell proliferation involved in lung development (2)
Aspect: biological process
Further genes annotated only to more specific terms: 858
Evidence codes: IEA electronic annotation

Genes annotated directly (3):
- PTEN (phosphatase and tensin homolog): involved in, IEA
- MECP2 (methyl-CpG binding protein 2): involved in, IEA
- SIRT2 (sirtuin 2): involved in, IEA
